Organism: Drosophila melanogaster
Source: Alliance of Genome Resources curated wild-type expression

Genes expressed here (5):
- bond (james bond): (embryonic stage 11, RNA in situ); (embryonic stage 12, RNA in situ)
- CG8888 (uncharacterized protein): (embryonic stage 12, RNA in situ); (embryonic stage 11, RNA in situ)
- fus (fusilli): (embryonic stage 11, RNA in situ); (embryonic stage 12, RNA in situ)
- Sdc (Syndecan): (embryonic stage 12, RNA in situ); (embryonic stage 11, RNA in situ)
- tok (tolkin): (embryonic stage 16, RNA in situ) PMID:7813777; (embryonic stage 16, RNA in situ) PMID:8536976; 6 more

Structure: corpus allatum primordium
The primordium that will form the embryonic/larval corpus allatum, a substructure of the embryonic/larval ring gland. It is a paired structure that becomes distinct in early dorsal closure between the head mesoderm and the epidermis of the gnathal segments. During dorsal closure the paired primordia move dorsally to meet and fuse above the cardioblasts of the developing aorta.
Identifier: FBbt:00001716
Parent terms: is a ring gland primordium; is a trunk mesoderm derivative; part of dorsal closure embryo
